Disease: syndromic X-linked intellectual disability Raymond type
Species: Rattus norvegicus
Database: Rat Genome Database disease ontology annotations
Description: A syndromic X-linked intellectual disability characterized by intellectual disability and marfanoid habitus that has material basis in mutation in the ZDHHC9 gene on chromosome Xq26.1.
Identifier: DOID:0060824
Synonyms: MRXSR; syndromic X-linked mental retardation, Raymond type; syndromic X-linked mental retardation, Zdhhc9-related; X-linked syndromic intellectual developmental disorder Raymond type
Parent terms: is a syndromic X-linked intellectual disability
Evidence codes: ISO sequence orthology; ISS sequence or structural similarity

Genes annotated directly (2):
- Zdhhc9 (zDHHC palmitoyltransferase 9): ISO from OMIM; ISO from ClinVar PMID:16199547; ISS from MouseDO
- Sptan1 (spectrin, alpha, non-erythrocytic 1): ISO from ClinVar PMID:25741868
